Gene list: sodium channel regulator activity
Species: Homo sapiens
Database: Harmonizome dataset GO Molecular Function Annotations 2025
Description: Modulates the activity of a sodium channel. (Gene Ontology, GO_0017080)
Link: http://amigo.geneontology.org/amigo/term/GO:0017080
Set type: molecular function
Association: gene-molecular function associations from curated gene annotations
Measurement: association by literature curation

Genes (37):
AGXT, ATP2B4, CAMK2D, CAV3, COMMD1, DDI2, FGF11, FGF12, FGF13, FGF14, FXYD1, FXYD2, FXYD3, FXYD4, FXYD5, FXYD6-FXYD2, FXYD7, GLRX, GPD1L, GPLD1, NANOS1, NEDD4, NEDD4L, PCSK9, PKP2,
PTPN3, RANGRF, SCN1B, SCN2B, SCN3B, SCN4B, SGK1, SGK3, SNTA1, TMEM168, TMPRSS3, YWHAH
